Organism: Mus musculus
Source: Gene Ontology annotations
Aspect: biological process
Evidence codes: IBA biological aspect of ancestor; IDA direct assay; IEA electronic annotation; ISO sequence orthology; ISS sequence or structural similarity

Genes annotated directly (4):
- Dap (death-associated protein): involved in, IBA
- Dapl1 (death associated protein-like 1): involved in, ISS; IBA
- Habp4 (hyaluronic acid binding protein 4): involved in, ISS
- Serbp1 (serpine1 mRNA binding protein 1): involved in, IDA PMID:34815424; IEA; ISO

GO term: cytosolic ribosome hibernation
A cellular process that results in the silencing of ribosomes in quiescent cells. Quiescence takes place when cells encounter unfavorable conditions and cease to grow in bacteria and yeast. It also takes place in some specialized cells in higher eukaryotes, such as eggs. Ribosomes in a hibernation state are kept silent via association with proteins with inhibitory and protective functions.
Identifier: GO:0141014
Synonyms: ribosome hibernation
Parent terms: is a negative regulation of cytoplasmic translation
